# ADP binding

Organism: Xenopus tropicalis
Source: Gene Ontology annotations
Aspect: molecular function
Evidence codes: IBA biological aspect of ancestor; IEA electronic annotation

Binding to ADP, adenosine 5'-diphosphate.

Genes annotated directly (3):
- apaf1 (apoptotic peptidase activating factor 1): enables, IEA
- atp5f1a (ATP synthase F1 subunit alpha): enables, IBA
- pgk1 (phosphoglycerate kinase 1): enables, IBA

Identifier: GO:0043531
Synonyms: adenosine 5'-diphosphate binding; adenosine diphosphate binding
Parent terms: is a adenyl ribonucleotide binding; is a anion binding
